Organism: Homo sapiens
Source: Probes & Drugs

Targets (8):
- RPS6KA4 (ribosomal protein S6 kinase A4): cellular pActivity 8.16
- RPS6KA1 (ribosomal protein S6 kinase A1): cellular pActivity 8.16
- RPS6KA3 (ribosomal protein S6 kinase A3): cellular pActivity 8.16
- RPS6KB2 (ribosomal protein S6 kinase B2): cellular pActivity 8.16
- RPS6KB1 (ribosomal protein S6 kinase B1): inhibitor; biochemical pActivity 8.4; drug target
- RPS6KA6 (ribosomal protein S6 kinase A6): cellular pActivity 8.16
- RPS6KA5 (ribosomal protein S6 kinase A5): cellular pActivity 8.16
- RPS6KA2 (ribosomal protein S6 kinase A2): cellular pActivity 8.16

Compound: LY-2584702
